# cardiac myofibril assembly

Organism: Bos taurus
Source: Gene Ontology annotations
Aspect: biological process
Evidence codes: IBA biological aspect of ancestor; IEA electronic annotation; ISS sequence or structural similarity

The process whose specific outcome is the progression of the cardiac myofibril over time, from its formation to the mature structure. A cardiac myofibril is a myofibril specific to cardiac muscle cells.

Genes annotated directly (4):
- ADPRHL1 (ADP-ribosylhydrolase like 1): involved in, ISS
- PDGFRB (platelet derived growth factor receptor beta): involved in, IEA
- TCAP (titin-cap): involved in, IBA
- CSRP3 (cysteine and glycine rich protein 3): involved in, IEA

Further genes annotated to more specific terms (2):
NEBL PROX1

Identifier: GO:0055003
Synonyms: cardiac myofibril development; cardiac myofibril morphogenesis
Parent terms: is a myofibril assembly; part of cardiac muscle cell development
Child terms with annotated genes: ventricular cardiac myofibril assembly (1); cardiac muscle thin filament assembly (1)
